# ZNF121

Organism: Homo sapiens
Source: miEAA, NPInter precursor

microRNAs (5):
- hsa-mir-196a-2
- hsa-mir-222
- hsa-mir-24-1
- hsa-mir-29c
- hsa-mir-6838
